Organism: Drosophila melanogaster
Source: FlyBase phenotype annotations (phenotypic class, or the anatomical structure affected)

Genes whose perturbation gives this phenotype (1):
- insc (inscuteable): insc<22> PMID:11171389

Phenotype: abdominal ventral sensillum campaniformium vc1
